Organism: Homo sapiens
Source: Harmonizome dataset KEGG Pathways
Set type: pathway
Association: protein-pathway associations from curated pathways
Measurement: association by literature curation

Genes (89):
- ACVR1 (activin A receptor type 1)
- CDKN2B (cyclin dependent kinase inhibitor 2B)
- LEFTY2 (left-right determination factor 2)
- GDF5 (growth differentiation factor 5)
- TGFBR1 (transforming growth factor beta receptor 1)
- GDF6 (growth differentiation factor 6)
- ZFYVE9 (zinc finger FYVE-type containing 9)
- THBS1 (thrombospondin 1)
- COMP (cartilage oligomeric matrix protein)
- INHBC (inhibin subunit beta C)
- RBL1 (RB transcriptional corepressor like 1)
- ACVR1C (activin A receptor type 1C)
- TGFB3 (transforming growth factor beta 3)
- IFNG (interferon gamma)
- THBS4 (thrombospondin 4)
- CHRD (chordin)
- SMURF1 (SMAD specific E3 ubiquitin protein ligase 1)
- SMAD4 (SMAD family member 4)
- SKP1 (S-phase kinase associated protein 1)
- TNF (tumor necrosis factor)
- ZFYVE16 (zinc finger FYVE-type containing 16)
- RPS6KB1 (ribosomal protein S6 kinase B1)
- TGFBR2 (transforming growth factor beta receptor 2)
- E2F4 (E2F transcription factor 4)
- RBL2 (RB transcriptional corepressor like 2)
- PITX2 (paired like homeodomain 2)
- ACVR1B (activin A receptor type 1B)
- BMP5 (bone morphogenetic protein 5)
- THBS3 (thrombospondin 3)
- EP300 (EP300 lysine acetyltransferase)
- THBS2 (thrombospondin 2)
- BMPR1A (bone morphogenetic protein receptor type 1A)
- NOG (noggin)
- SP1 (Sp1 transcription factor)
- ID1 (inhibitor of DNA binding 1)
- ROCK2 (Rho associated coiled-coil containing protein kinase 2)
- ACVRL1 (activin A receptor like type 1)
- AMHR2 (anti-Mullerian hormone receptor type 2)
- MAPK1 (mitogen-activated protein kinase 1)
- LTBP1 (latent transforming growth factor beta binding protein 1)
- SMURF2 (SMAD specific E3 ubiquitin protein ligase 2)
- CUL1 (cullin 1)
- E2F5 (E2F transcription factor 5)
- TGFB1 (transforming growth factor beta 1)
- INHBB (inhibin subunit beta B)
- ID4 (inhibitor of DNA binding 4)
- INHBA (inhibin subunit beta A)
- NODAL (nodal growth differentiation factor)
- PPP2R2B (protein phosphatase 2 regulatory subunit Bbeta)
- SMAD5 (SMAD family member 5)
- MAPK3 (mitogen-activated protein kinase 3)
- PPP2R2C (protein phosphatase 2 regulatory subunit Bgamma)
- BMP4 (bone morphogenetic protein 4)
- MYC (MYC proto-oncogene, bHLH transcription factor)
- SMAD3 (SMAD family member 3)
- SMAD2 (SMAD family member 2)
- GDF7 (growth differentiation factor 7)
- ID2 (inhibitor of DNA binding 2)
- BMP8B (bone morphogenetic protein 8b)
- PPP2R1A (protein phosphatase 2 scaffold subunit Aalpha)
- SMAD9 (SMAD family member 9)
- BMP2 (bone morphogenetic protein 2)
- BMP6 (bone morphogenetic protein 6)
- RPS6KB2 (ribosomal protein S6 kinase B2)
- ACVR2A (activin A receptor type 2A)
- TGFB2 (transforming growth factor beta 2)
- INHBE (inhibin subunit beta E)
- BMPR2 (bone morphogenetic protein receptor type 2)
- FST (follistatin)
- PPP2R2A (protein phosphatase 2 regulatory subunit Balpha)
- DCN (decorin)
- BMP7 (bone morphogenetic protein 7)
- PPP2R1B (protein phosphatase 2 scaffold subunit Abeta)
- BMPR1B (bone morphogenetic protein receptor type 1B)
- ID3 (inhibitor of DNA binding 3)
- SMAD7 (SMAD family member 7)
- CREBBP (CREB binding lysine acetyltransferase)
- ACVR2B (activin A receptor type 2B)
- BMP8A (bone morphogenetic protein 8a)
- RHOA (ras homolog family member A)
- PPP2CA (protein phosphatase 2 catalytic subunit alpha)
- RBX1 (ring-box 1)
- PPP2CB (protein phosphatase 2 catalytic subunit beta)
- TFDP1 (transcription factor Dp-1)
- AMH (anti-Mullerian hormone)
- SMAD1 (SMAD family member 1)
- SMAD6 (SMAD family member 6)
- ROCK1 (Rho associated coiled-coil containing protein kinase 1)
- LEFTY1 (left-right determination factor 1)

Gene set: tgf beta signaling pathway
